# HOXB9 (homeobox B9)

Organism: Homo sapiens
Source: ChEA3 tissue library, prostate
Content: genes co-expressed with the factor in samples of this tissue

Co-expressed genes (300):
MGAT5B, MYEOV, FRMD5, HOXB6, PTTG1IP, B4GALNT1, RP11-100G15.7, BARHL2, RHOF, LRRC20, SLC39A1, RP11-435I10.3, IGFBPL1, HOXB5, GIPC1, KIRREL2, ATP10A, TRNP1, SH3KBP1, RP1-186E20.1, FLII, CTBP2P4, CDC37P1, LHX1, SHKBP1,
PKM, LLGL1, SHISA7, NKX2-1, G6PD, SLC16A13, UCHL1, ARHGAP45, MELTF, PLEKHG4, PLIN3, TMX1, GPR39, ADGRE5, SMOX, PNMA2, GNA12, FGFR4, GRAMD1B, PSORS1C2, MFSD12, MARS1, TPGS2, LLNLR-271C9.1, SNX8,
ITGA3, AGPAT2, SLC35B2, RP11-40F6.1, CDRT15P14, MST1R, CHRNB1, HPCAL1, CT83, NKX2-4, PDE4A, ARPC1B, AXL, ANKS6, TEX36, MYBL1, TRIM16L, ENTREP3, RPL31P11, PLPPR3, GKN1, PFN1, DCAF15, RAB15, PYGL,
FZD2, TARBP2, EFHD2, FHOD1, MMP17, RCE1, XXBAC-B444P24.10, KCNK15, SLC4A2, TMEFF1, ABCC3, APP, ITPKA, CTDNEP1, C11orf86, LOXL2, RTN4R, NAGS, MEIS3P1, MTCL1, KRT8P18, VARS2, KCNJ5-AS1, NKX2-8, ICAM1,
KCNK5, PRDM13, FMNL1, FAM24B, PLAAT1, RNF26, AC009237.17, AC009238.7, CTBP2P6, CST6, SFXN3, HORMAD2, RGS19, LY6K, CD70, IL11, ADD2, GTF2H4, LIMK1, SEMA4B, GALNT2, MGAT2, LY6E, UBQLN4, ALDOA,
OSMR, HMGA1, SNX6, DPP9, C20orf141, CFL2, SRXN1, FAM167A, LRRC61, SHC1, SLC6A6, LRFN4, WDR18, MYO1C, RP11-5P18.10, ASIC1, CALB2, MED15, CYCSP6, CH17-262O2.1, NCLN, NCEH1, RAB34, TRIP13, LMNB2,
HGS, PDGFB, PDXK, STX1A, ADORA1, C11orf68, SLC9A5, SBK3, PRTFDC1, KIRREL1, TNFSF9, ANKRD2, RFLNB, SLC2A6, GLS, PLAU, EIF6, ABHD8, BTG4, RPS6KA4, AC009238.8, SLC25A21, PSMA6, MAFG, MUS81,
CCDC63, CFL1, PDE4DIPP1, DLX4, FIBCD1, KIFC3, EDEM2, ZNF280A, COCH, LRRC3, RPSAP71, PSMD2, BCL9L, CDKN2A, PXN, THAP11, AIFM2, PGAM1, RGP1, CTD-2319I12.3, FAM241B, BCL2L1, BCL2L13, ANKRD33B, NCSTN,
MLNR, AMFR, PEPD, RP11-187C18.4, HDGF, AGRN, TAF6, ARHGEF18, TGM2, C1QL1, TPM3, PFKP, FOXD1, TAGLN2, KRT86, PITPNM2, TAL2, CPNE1, DHCR7, EFTUD2, MTX1, ARMC7, TOR4A, MGAT4B, GTPBP2,
SGCE, ZFYVE1, C8orf58, TMUB1, VAT1, DAP, VKORC1, RHBDF2, DHX37, AGPAT1, CTSLP1, CARM1, FOXE1, DNTTIP1, SIRPAP1, CERS2, CTD-2021A8.2, TCF3, TXNRD1, LASP1, MAF1, EIF5A, PVR, CRKL, ETV5,
IL27RA, MYO3A, CH507-236L23.2, CH507-338C24.2, BMP1, PLAC1, ABHD15, PSAT1, MARCHF4, NAA40, PHF19, CAD, MAPK7, C1QL4, KCNQ3, SARS2, PIGT, ZDHHC7, AC007325.2, GAPDH, OPRL1, DPY19L1, SLC29A1, NSUN2, SMYD5,
PPP4C, DHX38, IRAK1, PNPLA6, S100A16, AARS1, NUDT5, ATP6V1E1, CAPN2, FANCG, POLRMT, MFF, PKN1, SMARCD1, BRDT, PARP2, PCDHA2, BCAT1, RAVER1, SSRP1, OPN3, STOML2, TRIM65, CRIM1, AURKB
